# PD138695

Organism: Homo sapiens
Source: Probes & Drugs

Targets (4):
- CTSL (cathepsin L): covalent; biochemical pActivity 7.77
- CTSK (cathepsin K): covalent; biochemical pActivity 7.77
- CTSB (cathepsin B): biochemical pActivity 7.47
- CTSS (cathepsin S): covalent; biochemical pActivity 7.77
